Organism: Homo sapiens
Source: Harmonizome dataset GO Biological Process Annotations
Set type: biological process
Association: gene-biological process associations from curated gene annotations
Measurement: association by literature curation

Genes (10):
- CARTPT (CART prepropeptide)
- CHRNB2 (cholinergic receptor nicotinic beta 2 subunit)
- CXCL12 (C-X-C motif chemokine ligand 12)
- GDNF (glial cell derived neurotrophic factor)
- GRK2 (G protein-coupled receptor kinase 2)
- HTR6 (5-hydroxytryptamine receptor 6)
- NPY2R (neuropeptide Y receptor Y2)
- OXT (oxytocin/neurophysin I prepropeptide)
- OXTR (oxytocin receptor)
- PINK1 (PTEN induced kinase 1)

Gene set: positive regulation of catecholamine secretion
Any process that activates or increases the frequency, rate or extent of the regulated release of a catecholamine. (Gene Ontology, GO_0033605)
Link: http://amigo.geneontology.org/amigo/term/GO:0033605
